# ALA

Organism: Caenorhabditis elegans
Source: Alliance of Genome Resources curated wild-type expression

Neuron class of one neuron, sends processes laterally and along dorsal cord.

Genes expressed here (58):
- flp-24 (VPSAGDMMVRF-amide): (Nematoda Life Stage, in situ reporter) PMID:27546573
- ceh-74 (Homeobox domain-containing protein): (L4 larva Ce, in situ reporter) PMID:32814896
- nmgp-1 (Neuronal Membrane GlycoProtein): (adult hermaphrodite Ce, in situ reporter) PMID:34816431
- sra-10 (Serpentine receptor class alpha-10): (Nematoda Life Stage, in situ reporter) PMID:7585938
- zag-1 (Zinc finger E-box-binding homeobox protein zag-1): (L4 larva Ce, in situ reporter) PMID:32814896
- ceh-14 (LIM/homeobox protein ceh-14): (Nematoda Life Stage, in situ reporter) PMID:23608457; (Nematoda Life Stage, immunohistochemistry) PMID:10774727; 1 more
- exc-7 (RRM domain-containing protein): (newly molted young adult hermaphrodite Ce, expression assay) PMID:32550450
- ceh-30 (Homeobox protein ceh-30): (L4 larva Ce, in situ reporter) PMID:32814896
- mnr-1 (Menorin): (Nematoda Life Stage, in situ reporter) PMID:30661986
- zfh-2 (Zinc Finger and Homeobox;Zinc finger homeobox protein 4;Zinc finger protein): (L4 larva Ce, expression assay) PMID:32814896
- acr-5 (Acetylcholine receptor subunit alpha-type acr-5): (Nematoda Life Stage, in situ reporter) PMID:33378642
- gpa-14 (Guanine nucleotide-binding protein alpha-14 subunit): (Nematoda Life Stage, in situ reporter) PMID:10192394
- ceh-39 (Homeobox protein ceh-39): (L4 larva Ce, in situ reporter) PMID:32814896
- unc-53 (Adapter protein unc-53;Calponin-homology (CH) domain-containing protein): (Nematoda Life Stage, in situ reporter) PMID:12091307
- lin-41 (Protein lin-41): (Nematoda Life Stage, expression assay) PMID:35622497
- unc-62 (Homeobox protein unc-62): (L4 larva Ce, in situ reporter) PMID:32814896
- nlp-8 (SFDRMGGTEFGLM): (Nematoda Life Stage, in situ reporter) PMID:27546573
- tmc-1 (Transmembrane channel-like protein 1): (Nematoda Life Stage, in situ reporter) PMID:25695879; (Nematoda Life Stage, in situ reporter) PMID:34414364
- deg-3 (Acetylcholine receptor subunit alpha-type deg-3): (Nematoda Life Stage, in situ reporter) PMID:20501595
- ceh-48 (One cut domain family member): (L4 larva Ce, in situ reporter) PMID:32814896
- ceh-20 (Homeobox protein ceh-20): (L4 larva Ce, expression assay) PMID:32814896
- unc-103 (Cyclic nucleotide-binding domain-containing protein;Potassium voltage-gated channel unc-103): (Nematoda Life Stage, in situ reporter) PMID:12684455
- unc-47 (Vesicular GABA transporter): (Nematoda Life Stage, in situ reporter) PMID:27740909
- tba-2 (Tubulin alpha-2 chain): (Nematoda Life Stage, in situ reporter) PMID:8263934
- hlh-29 (BHLH domain-containing protein): (Nematoda Life Stage, in situ reporter) PMID:17258327
- ceh-38 (Homeobox protein ceh-38;One cut domain family member): (L4 larva Ce, in situ reporter) PMID:32814896
- snf-11 (Transporter): (Nematoda Life Stage, in situ reporter) PMID:27740909
- ceh-17 (Homeobox protein ceh-17): (L4 larva Ce, in situ reporter) PMID:32814896; (Nematoda Life Stage, immunohistochemistry) PMID:10887091
- ceh-100 (Homeobox domain-containing protein): (L4 larva Ce, expression assay) PMID:32814896
- ver-3 (Tyrosine-protein kinase receptor ver-3): (Nematoda Life Stage, in situ reporter) PMID:12161275
- mab-9 (T-box protein 12): (Nematoda Life Stage, in situ reporter) PMID:18358469
- pdf-1 (Pigment dispersing factor homolog pdf-1): (Nematoda Life Stage, in situ reporter) PMID:33378642
- ceh-88 (Homeobox domain-containing protein): (L4 larva Ce, in situ reporter) PMID:32814896
- nlg-1 (Carboxylesterase type B domain-containing protein;Neuroligin-1): (Nematoda Life Stage, in situ reporter) PMID:30559302
- flp-14 (KHEYLRF-amide 4): (Nematoda Life Stage, in situ reporter) PMID:27855782
- des-2 (Acetylcholine receptor DES-2-like protein;Acetylcholine receptor subunit alpha-type des-2): (Nematoda Life Stage, in situ reporter) PMID:20501595
- sax-3 (Protein sax-3): (Nematoda Life Stage, in situ reporter) PMID:9458046; (Nematoda Life Stage, in situ reporter) PMID:33378642; 1 more
- glr-4 (GLutamate Receptor family (AMPA)): (Nematoda Life Stage, in situ reporter) PMID:33378642
- oig-1 (Immunoglobulin domain-containing protein oig-1): (Nematoda Life Stage, in situ reporter) PMID:33378642
- cnx-1 (Calnexin): (Nematoda Life Stage, in situ reporter) PMID:29941431
- ceh-10 (Homeobox protein ceh-10): (Nematoda Life Stage, in situ reporter) PMID:22006307; (Nematoda Life Stage, in situ reporter) PMID:7789259
- nlp-14 (Neuropeptide-Like Protein): (Nematoda Life Stage, in situ reporter) PMID:33044108
- ceh-44 (Homeobox protein cut-like ceh-44): (L4 larva Ce, expression assay) PMID:32814896
- ceh-21 (Homeobox protein ceh-21): (L4 larva Ce, in situ reporter) PMID:32814896
- ida-1 (Receptor-type tyrosine-protein phosphatase-like ida-1): (Nematoda Life Stage, in situ reporter) PMID:15180830; (Nematoda Life Stage, in situ reporter) PMID:15044551; 1 more
- gly-18 (GLYcosylation related): (Nematoda Life Stage, in situ reporter) PMID:11744632
- ceh-58 (Homeobox domain-containing protein): (L4 larva Ce, expression assay) PMID:32814896
- let-23 (Receptor tyrosine-protein kinase let-23;receptor protein-tyrosine kinase): (Nematoda Life Stage, in situ reporter) PMID:20501595; (Nematoda Life Stage, immunohistochemistry) PMID:17891142
- nlp-15 (Neuropeptide-Like Protein): (Nematoda Life Stage, in situ reporter) PMID:33044108
- flp-13 (SPSAVPLIRF-amide): (Nematoda Life Stage, in situ reporter) PMID:25264253; (Nematoda Life Stage, in situ reporter) PMID:33378642
- vav-1 (Protein vav;Protein vav-1): (Nematoda Life Stage, in situ reporter) PMID:25412913
- flp-7 (TPMQRSSMVRF-amide 2): (Nematoda Life Stage, in situ reporter) PMID:33378642; (Nematoda Life Stage, in situ reporter) PMID:15236235; 1 more
- ceh-41 (Homeobox domain-containing protein): (L4 larva Ce, in situ reporter) PMID:32814896
- sax-7 (Fibronectin type-III domain-containing protein;Neuroglian): (Nematoda Life Stage, in situ reporter) PMID:30555000
- plc-3 (1-phosphatidylinositol 4,5-bisphosphate phosphodiesterase gamma plc-3): (Nematoda Life Stage, in situ reporter) PMID:20501595; (Nematoda Life Stage, in situ reporter) PMID:18604269
- ceh-82 (Homeobox domain-containing protein): (L4 larva Ce, in situ reporter) PMID:32814896
- ceh-18 (Homeobox protein ceh-18;POU domain protein): (L4 larva Ce, in situ reporter) PMID:32814896
- lev-8 (AcetylCholine Receptor): (Nematoda Life Stage, in situ reporter) PMID:15773900

Identifier: WBbt:0003955
Parent terms: is a head neuron; is a embryonic cell; part of dorsal ganglion
